Organism: Drosophila melanogaster
Source: FlyEnrichr library GO Biological Process 2018
Set type: genes annotated to a Gene Ontology biological process

Genes (31):
Akt, Cdk4, ci, CycD, E2f1, gig, hppy, Ilp3, InR, Lamtor1, Lamtor2, Lamtor3, Lamtor4, Lamtor5, melt, mio, Mos, Nup44A, Pi3K92E, RagA-B, RagC-D, Rheb, Sec13, smo, sqa,
Tcs5, Trpml, Tsc1, wcy, Wdr24, Wdr59

Set: positive regulation of TOR signaling (GO:0032008)
